formimidoyltetrahydrofolate cyclodeaminase activity
Gallus gallus, Gene Ontology annotations

Catalysis of the reaction: 5-formimidoyltetrahydrofolate + 2 H+ = 5,10-methenyltetrahydrofolate + NH4.

Identifier: GO:0030412
Parent terms: is a ammonia-lyase activity
Aspect: molecular function
Evidence codes: IBA biological aspect of ancestor; IDA direct assay; IEA electronic annotation

Genes annotated directly (1):
- FTCD (formimidoyltransferase cyclodeaminase): enables, IDA PMID:9677386; IEA; IBA
